mental depression
Homo sapiens, Harmonizome dataset DISEASES Experimental Gene-Disease Association Evidence Scores

Set type: disease
Association: gene-disease associations by integrating evidence from experimental studies
Measurement: genetic association by data aggregation from genome-wide association and other genetic association studies

Genes (87):
TMTC2, MYO10, UST, WDFY4, POU5F1B, ITGA11, FGF12, ADCYAP1R1, USP44, KCTD15, ENOX1, ZNF678, FOXD2, BARHL2, SACM1L, DTWD1, RORA, ATP6V1B2, ANKRD27, NEBL, GDA, HOMER1, GRM7, PCLO, GNAI3,
GMPR, NDFIP2, GALNT17, LGALS2, DMD, CHL1, SHC4, ISX, CUX1, CDH18, LAPTM4A, SLFN12L, ZDHHC14, MKLN1, RGL1, NUGGC, SLC27A1, NTMT1, MAGI2, KCNIP4, IL11, PARD3, DNM1P46, ANKRD50, RFPL4A,
CPM, PIEZO2, EIF3F, CNIH4, NRSN1, DMRT1, PTPRG, PPARGC1B, NOL4, CCNH, KCNH5, ITGB1, KCNMB2, C3orf70, CDH13, PCDH1, GRM8, SP4, RERGL, CCND2, SYT4, ATXN7L2, LY86, KLHL29, SOD3,
SPRY2, VCAN, C10orf126, AK8, LINC01559, FMN1, GRIN2B, KLHL1, MRPL14, NLGN1, DDX21, ESRRG
